Gene set: RPL10
Species: Saccharomyces cerevisiae
Database: YeastEnrichr library PPI Hubs BioGRID 2018
Set type: interaction partners of the named gene

Genes (106):
SCP160 CCT6 ASC1 NOC4 RRP17 FIN1 SFB2 DED81 RPL35B TIF4631 ATP3 ACS2 HHF1 ARX1 SAM50 SSA1 SEC16 RPL2A NPL3 RPF2 ESF1 DSN1 RPN11 IXR1 NEW1
SQT1 SBP1 FUN12 SDO1 LSG1 MIS1 RPL8A PUF3 LYS12 TOM1 UTP10 DHH1 URB1 ULP2 TIF6 VID24 SGV1 RPL35A TSC10 UBP3 GIS2 RPL24A RAI1 PSA1 GLT1
BRE5 ERP2 YOR1 SAS2 ENP1 BFR1 SPB4 NMD3 NOP15 CDC28 MLP2 RIX1 RLP7 HSP82 SEG1 RQC1 CIC1 NAF1 ECM29 SSB2 LYS20 SSF1 RPB3 KRE33 PMR1
SSZ1 RKR1 VAM6 NOG2 TMA46 PLB3 SAM1 TRM112 RPL12A RPL8B CPR6 RPT5 PAT1 RPL16A CBR1 SEC31 RPL1A RPL12B MRT4 UBC SED1 RPN1 NOC2 RPL18A RLI1
RPC82 TMA108 SEC23 STM1 ORC1 SPC1
